WP_ONE_CARBON_METABOLISM
Mus musculus, MSigDB 2026.2.Mm, WikiPathways

One carbon metabolism

Exact source: WP435

Members (29):
Mat2b, Mthfs, Tyms, Dnmt3b, Ehmt2, Dhfr, Gart, Mthfr, Dnmt3a, Ahcy, Ahcyl2, Mtfmt, Amt, Shmt1, Tcn2, Mthfd1l, Aldh1l1, Ehmt1, Ftcd, Mthfd1, Atic, Dnmt1, Mthfd2, Mat1a, Bhmt,
Mtrr, Folh1, Mtr, Shmt2
